MP:0008537 increased susceptibility to induced colitis
Mus musculus, Enrichr library MGI Mammalian Phenotype 2017

Set type: genes associated with a phenotype

Genes (61):
- Abcc4 (ATP-binding cassette, sub-family C member 4)
- Ace2 (angiotensin converting enzyme 2)
- Adam17 (a disintegrin and metallopeptidase domain 17)
- Agr2 (anterior gradient 2)
- Anxa1 (annexin A1)
- Apoa4 (apolipoprotein A-IV)
- Aqp3 (aquaporin 3)
- Atg16l1 (autophagy related 16 like 1)
- B3gnt6 (UDP-GlcNAc:betaGal beta-1,3-N-acetylglucosaminyltransferase 6)
- Btk (Bruton agammaglobulinemia tyrosine kinase)
- Ccr2 (C-C motif chemokine receptor 2)
- Cyld (CYLD lysine 63 deubiquitinase)
- Dmbt1 (deleted in malignant brain tumors 1)
- Ereg (epiregulin)
- Ern2 (endoplasmic reticulum to nucleus signalling 2)
- Ffar2 (free fatty acid receptor 2)
- Gcnt3 (glucosaminyl (N-acetyl) transferase 3, mucin type)
- Gpa33 (glycoprotein A33 transmembrane)
- Gpr15 (G protein-coupled receptor 15)
- Il10 (interleukin 10)
- Il17b (interleukin 17B)
- Il17re (interleukin 17 receptor E)
- Il18 (interleukin 18)
- Il23a (interleukin 23, alpha subunit p19)
- Il33 (interleukin 33)
- Il6 (interleukin 6)
- Il6st (interleukin 6 signal transducer)
- Mbtps1 (membrane-bound transcription factor peptidase, site 1)
- Mep1a (meprin 1 alpha)
- Mmp7 (matrix metallopeptidase 7)
- Mst1 (macrophage stimulating 1 (hepatocyte growth factor-like))
- Muc2 (mucin 2)
- Myd88 (myeloid differentiation primary response gene 88)
- Nfe2l2 (nuclear factor, erythroid derived 2, like 2)
- Nfil3 (nuclear factor, interleukin 3, regulated)
- Nlrp6 (NLR family, pyrin domain containing 6)
- Nos3 (nitric oxide synthase 3, endothelial cell)
- Nr5a2 (nuclear receptor subfamily 5, group A, member 2)
- Pglyrp1 (peptidoglycan recognition protein 1)
- Pglyrp2 (peptidoglycan recognition protein 2)
- Pglyrp3 (peptidoglycan recognition protein 3)
- Pls1 (plastin 1 (I-isoform))
- Ptgs2 (prostaglandin-endoperoxide synthase 2)
- Pycard (PYD and CARD domain containing)
- Rasa1 (RAS p21 protein activator 1)
- Retnlb (resistin like beta)
- Rigi (RNA sensor RIG-I)
- Sigirr (single immunoglobulin and toll-interleukin 1 receptor (TIR) domain)
- Slc26a4 (solute carrier family 26, member 4)
- Tbx21 (T-box 21)
- Tff3 (trefoil factor 3, intestinal)
- Tktl1 (transketolase-like 1)
- Tlr2 (toll-like receptor 2)
- Tlr5 (toll-like receptor 5)
- Tlr9 (toll-like receptor 9)
- Tnfaip3 (tumor necrosis factor, alpha-induced protein 3)
- Tnfaip8 (tumor necrosis factor, alpha-induced protein 8)
- Trp53inp1 (transformation related protein 53 inducible nuclear protein 1)
- Trpv5 (transient receptor potential cation channel, subfamily V, member 5)
- Vdr (vitamin D (1,25-dihydroxyvitamin D3) receptor)
- Zfp148 (zinc finger protein 148)
